Phenotype: Myotonia with warm-up phenomenon
Species: Homo sapiens
Database: Human Phenotype Ontology gene annotations
Description: Myotonia that occurs after a period of rest and decreases with continuing exercise.
Identifier: HP:0003740
Parent terms: is a Myotonia

Genes with this phenotype in their diseases (2):
- SCN4A (sodium voltage-gated channel alpha subunit 4): Myotonia fluctuans (ORPHA:99734, very rare)
- CLCN1 (chloride voltage-gated channel 1): Thomsen and Becker disease (ORPHA:614, very frequent); myotonia congenita, autosomal dominant (OMIM:160800, 9/9); myotonia congenita, autosomal recessive (OMIM:255700, 29/29)
